Disease: biliary tract disease
Species: Homo sapiens
Database: Alliance of Genome Resources disease annotations
Description: A hepatobiliary disease that is located in the biliary tract.
Identifier: DOID:9741
Synonyms: BILIARY TRACT ABNORMALITY; biliary tract diseases
Parent terms: is a hepatobiliary disease
Child terms with annotated genes: biliary tract benign neoplasm (124); gallbladder disease (74); cholelithiasis (9); bile duct disease (339)
Further genes annotated only to more specific terms: 374
Evidence codes: IEP expression pattern

Associated genes (1):
- FGF2 (fibroblast growth factor 2): marker, IEP PMID:11478488
